Organism: Homo sapiens
Source: Enrichr library Rummagene transcription factors
Set type: gene sets mined from supplementary tables of open-access papers
Resource: https://rummagene.com/

Genes (13):
- COL10A1 (collagen type X alpha 1 chain)
- STK3 (serine/threonine kinase 3)
- COL2A1 (collagen type II alpha 1 chain)
- MST1L (macrophage stimulating 1 like (pseudogene))
- ROCK2 (Rho associated coiled-coil containing protein kinase 2)
- RUNX2 (RUNX family transcription factor 2)
- MST1 (macrophage stimulating 1)
- RHOA (ras homolog family member A)
- LATS1 (large tumor suppressor kinase 1)
- LATS2 (large tumor suppressor kinase 2)
- ROCK1 (Rho associated coiled-coil containing protein kinase 1)
- COL1A1 (collagen type I alpha 1 chain)
- GAPDH (glyceraldehyde-3-phosphate dehydrogenase)

Set: PMC10283062-thnov13p3480s1.pdf-1-SOX9 SOX9
Study: PMC10283062
